AHR (aryl hydrocarbon receptor)
Homo sapiens, ChEA3, Enrichr query co-occurrence library

Content: the 300 genes that most often appear with the factor in gene lists submitted for enrichment analysis

Co-occurring genes (299):
BHLHE40 EGR1 NCOA3 JUN THBS1 ANXA1 PXDN CD44 FOS CDKN1A IER3 SGK1 AURKB DUSP6 DUSP12 MYC KLF4 TGFBI PTGS2 KLF6 DDR2 ATF3 CEBPB ICAM1 NFKBIA
CCN2 CCND1 TNFAIP3 PHLDA1 LGALS3 EMP1 DLEC1 HIF1A IGFBP3 PRNP SERPINB8 CYP1B1 EPAS1 FN1 SERPINE1 CCL2 ID2 DDIT4 ETS1 FOSL2 CAV1 STAT1 ANXA2 TGFBR2 ABCA1
HOOK2 NFKBIZ NDRG1 VIM ZFP36L1 TXNIP S100A10 BCL6 ID3 BIRC3 JUNB ARID5B GBP2 CEBPD SLC38A1 ALCAM AHNAK RND3 RGS2 CXCL10 IRF1 VEGFA LRIG1 SOCS3 PLK2
MYOF ATP1B1 MET SDC4 S100A6 ETS2 ERRFI1 ZFP36 C3 NRP1 BTG1 NR3C1 TIMP1 NFKB1 TGM2 CNTN1 VCAN ITGA6 GADD45A DUSP5 ID1 CCN1 NR4A2 NFIL3 SEMA3C
EGR2 LGALS1 PLAUR TIMP3 SLC7A11 HMOX1 IFITM3 SMAD3 TRAF3 PPARG BASP1 JAG1 SERPINE2 ADM SPARC DAB2 CD55 PMAIP1 CXCR4 PLAU KLF5 DUSP4 IL6ST CLU EGFR
CD9 DPYSL2 CTSB RUNX1 GADD45B CCND2 CITED2 TM4SF1 B2M MARCKS TRIB1 NIBAN1 KCTD12 NAMPT HSPB1 INHBA PRSS23 SOX4 GDF15 CTSC NT5E MT2A PIK3R1 RHOB TCF7L2
ITM2C MAFB CXXC1 IL1B GSN STAT3 BTG2 F2R NR4A1 TIPARP PLPP3 PRDM1 FLNB CDC42EP3 TIMP2 KLF10 TNFRSF21 MAFF IL1R1 KLF9 ARRDC3 GATD3 BCL3 TNS3 EDN1
AKAP12 GJA1 NEDD9 POLR1G CA2 SOCS2 CDK6 COL1A1 HBEGF IRS2 S100A4 TNC HOOK1 TINAGL1 PTP4A3 PRKCSH ANXA3 FHL2 VCAM1 MLF2 ACTN1 NRIP1 PCDHB16 SLC38A2 SULF2
PMEPA1 IFIT3 PTGER4 TNFSF10 ENC1 CRIM1 PLPPR3 DHRS3 CXCL2 IGFBP4 FABP5P1 PDPK1 EFNB2 CEMIP2 CXCL8 ZEB2 CD36 COL4A1 LIF SLC2A3 CSTB COL3A1 PDE4B CXCL12 LMNA
MAF MGLL ITGB1 GEM LGALS3BP CSF1 PXMP2 TSPAN13 APP TFRC CD74 IL6 FASN EPS8 KITLG ITGA2 MYH9 RUNX2 LONP1 ARL4C TNFAIP2 CTDSP2 IL18 TENT5A SOX9
CTSS SRGN MAP3K8 LAMC1 ADAMTS1 GPNMB CLIC4 VCL IGFBP7 BCL2 ELL2 ANTXR2 OSMR NFE2L2 PLA2G4A PDGFC SLC7A5 EFEMP1 EFNA2 NQO1 TSC22D3 PALLD CD83 SLC2A1 NABP1
S100A11 KLF2 DCN SPRY1 VSIG2 ADAM19 NOTCH1 UGCG TGFB2 MCL1 SMIM29 CHEK2 SOD2 XBP1P1 LPP TFPI TNFRSF12A TRPS1 UPP1 SMAD7 IRS1 HECA IFITM1 COLEC11
